alpha-1,4-glucan glucosyltransferase (UDP-glucose donor) activity
Danio rerio, Gene Ontology annotations

Catalysis of the reaction: [(1->4)-alpha-D-glucosyl](n) + UDP-alpha-D-glucose = [(1->4)-alpha-D-glucosyl](n+1) + H+ + UDP.

Identifier: GO:0004373
Synonyms: glycogen (starch) synthetase activity; glyucogen (starch) synthase activity
Parent terms: is a alpha-1,4-glucan glucosyltransferase (NDP-glucose donor) activity; is a UDP-glucosyltransferase activity
Aspect: molecular function
Evidence codes: IEA electronic annotation

Genes annotated directly (1):
- gys2 (glycogen synthase 2): enables, IEA
